# skin photosensitivity

Organism: Mus musculus
Source: Mouse Genome Informatics, Mammalian Phenotype annotations of single-gene genotypes

abnormally heightened reactivity of the skin to sunlight

Genes whose perturbation gives this phenotype (7):
- Ercc2 (excision repair cross-complementing rodent repair deficiency, complementation group 2): Ercc2<tm3Jhjh>/Ercc2<tm3Jhjh> PMID:16904611
- Ercc6 (excision repair cross-complementing rodent repair deficiency, complementation group 6): Ercc6<tm1Gvh>/Ercc6<tm1Gvh> PMID:9150142
- Ercc8 (excision repaiross-complementing rodent repair deficiency, complementation group 8): Ercc8<tm1Jhjh>/Ercc8<tm1Jhjh> PMID:12509261
- Fech (ferrochelatase): Fech<m1Pas>/Fech<m1Pas> PMID:1939658; Fech<tm1Dab>/Fech<+> PMID:12149233; Fech<m1Pas>/Fech<tm1.1(FECH*)Emi> PMID:28093505
- Polh (polymerase (DNA directed), eta (RAD 30 related)): Polh<tm2Fmh>/Polh<tm2Fmh> PMID:17015482
- Ro60 (Ro60, Y RNA binding protein): Ro60<tm1Woln>/Ro60<tm1Woln> PMID:12788971
- Uros (uroporphyrinogen III synthase): Uros<tm1Cged>/Uros<tm1Cged> PMID:16314073; Uros<tm3Rjde>/Uros<tm3Rjde> PMID:16532394; Uros<tm2Rjde>/Uros<tm3Rjde> PMID:16532394

Identifier: MP:0001202
Parent terms: is a abnormal skin condition; is a abnormal skin physiology
